Organism: Caenorhabditis elegans
Source: WormBase anatomy annotations

Genes expressed here (46):
- acr-5 (Acetylcholine receptor subunit alpha-type acr-5): WBPaper00060815
- ahr-1 (Aryl hydrocarbon receptor protein 1): WBPaper00013450 | enriched, WBPaper00061340
- ast-1 (Transcription factor ast-1): WBPaper00027206 | enriched, WBPaper00061340
- C15C8.4 (Alpha-2-macroglobulin RAP C-terminal domain-containing protein): WBPaper00044287; WBPaper00060815
- cam-1 (Tyrosine-protein kinase receptor cam-1): WBPaper00003851
- ceh-30 (Homeobox protein ceh-30): WBPaper00060123 | enriched, WBPaper00061340
- che-7 (Innexin): WBPaper00034741
- cho-1 (High-affinity choline transporter 1): WBPaper00049020; WBPaper00060815
- dgn-1 (Dystroglycan 1): WBPaper00040693 | enriched, WBPaper00061340
- dop-1 (Dopamine receptor 1): WBPaper00006180
- eat-20 (Abnormal pharyngeal pumping eat-20): WBPaper00003907
- egl-2 (Potassium voltage-gated channel protein eag): WBPaper00003771 | enriched, WBPaper00061340
- egl-36 (Potassium voltage-gated channel protein egl-36): WBPaper00002851
- exc-7 (RRM domain-containing protein): WBPaper00058767
- flp-34 (FMRF-Like Peptide): WBPaper00059878
- flp-8 (FMRF-Like Peptide): uncertain, WBPaper00060815
- gcy-35 (Guanylate cyclase domain-containing protein;Soluble guanylate cyclase gcy-35): WBPaper00024211; WBPaper00024217; WBPaper00060815 | enriched, WBPaper00061340
- gpa-10 (Guanine nucleotide-binding protein alpha-10 subunit): WBPaper00003465
- hecw-1 (E3 ubiquitin-protein ligase hecw-1): uncertain, WBPaper00044287
- inx-3 (Innexin-3): WBPaper00034741
- inx-7 (Innexin;Innexin-7): WBPaper00034741
- lad-2 (Ig-like domain-containing protein;Neuroglian): WBPaper00031430; WBPaper00060815 | enriched, WBPaper00061340
- lgc-55 (Ligand-Gated ion Channel): WBPaper00033406
- lim-4 (LIM/homeobox protein lim-4): WBPaper00060815
- lin-41 (Protein lin-41): WBPaper00061922
- mec-1 (BPTI/Kunitz inhibitor domain-containing protein;CRE-MEC-1 protein;Papilin): WBPaper00024622 | enriched, WBPaper00061340
- mec-7 (Tubulin beta-1 chain): enriched, WBPaper00061340 | uncertain, WBPaper00001570
- mpz-1 (PDZ domain-containing protein): WBPaper00028370
- npr-10 (G-protein coupled receptors family 1 profile domain-containing protein): WBPaper00061871
- odr-2 (Homolog of Odr-2 (Two);Protein quiver;Protein sleepless): WBPaper00004498
- poml-1 (PON (paraoxonase) and MEC-6 Like): WBPaper00049330 | enriched, WBPaper00061340
- pxf-1 (Rap guanine nucleotide exchange factor;Rap guanine nucleotide exchange factor 2): WBPaper00024891
- ser-2 (G-protein coupled receptors family 1 profile domain-containing protein;Tyramine receptor Ser-2): WBPaper00006180; WBPaper00024620; WBPaper00033406; 1 more | enriched, WBPaper00061340
- sng-1 (Synaptogyrin homolog 1): WBPaper00039786
- srg-31 (Serpentine receptor class gamma-31): WBPaper00053510
- srm-1 (Serpentine Receptor, class M): WBPaper00053510
- syg-2 (Nephrin;Synaptogenesis protein syg-2): WBPaper00033047
- tol-1 (TIR domain-containing protein): WBPaper00004692 | enriched, WBPaper00061340
- unc-103 (Cyclic nucleotide-binding domain-containing protein;Potassium voltage-gated channel unc-103): WBPaper00005799
- unc-17 (Vesicular acetylcholine transporter unc-17): WBPaper00049020
- unc-32 (V-type proton ATPase 116 kDa subunit a 1): WBPaper00004601
- unc-36 (Voltage-dependent calcium channel unc-36): WBPaper00027747
- unc-47 (Vesicular GABA transporter): WBPaper00050266
- unc-53 (Adapter protein unc-53;Calponin-homology (CH) domain-containing protein): WBPaper00005353
- unc-73 (CRAL-TRIO domain-containing protein;DH domain-containing protein;Rho guanine nucleotide exchange factor 26;Triple functional domain protein): WBPaper00026785
- unc-86 (Transcription factor unc-86): WBPaper00001357; WBPaper00060123; WBPaper00060815 | enriched, WBPaper00061340

Genes expressed here: WBPaper00060123 (13):
ceh-100, ceh-18, ceh-21, ceh-38, ceh-39, ceh-41, ceh-44, ceh-48, ceh-58, ceh-74, ceh-82, ceh-88, ceh-89

Genes expressed here: enriched, WBPaper00061340 (287):
abts-1, acc-4, acp-7, acs-19, algn-10, arl-1, arr-1, atg-18, bed-3, C03A3.3, C04F12.7, C05E11.3, C08G9.1, C15C8.5, C16C10.13, C18B2.4, C26B9.6, C30A5.10, C31H5.1, C31H5.5, C42C1.12, C43C3.4, C45G9.6, C46C11.3, C48B4.3,
C48B4.9, C49C3.15, C50F4.6, calf-1, cav-2, ceh-13, ceh-9, cepr-104.2, chl-1, cki-1, clr-1, cls-3, cog-1, col-61, col-8, cpr-8, ctbp-1, ctsa-1.1, cul-6, cwn-2, cylc-2, cysl-1, D2023.4, ddx-35, dlc-5,
dlgr-1, dma-1, dos-1, dot-1.5, dsh-1, ebp-2, edc-3, EEED8.14, efn-2, egl-21, egl-5, egl-8, egrh-1, F01D5.8, F10E7.9, F11C3.1, F14D2.15, F15G9.1, F15G9.5, F25D1.5, F26F12.3, F27C1.4, F27D4.7, F28H7.3, F30A10.12,
F30F8.5, F33A8.7, F37D6.3, F37F2.2, F38A1.15, F38A1.9, F38B6.6, F44D12.19, F44E2.10, F45E12.6, F46C5.7, F47G3.4, F48E8.8, F49F1.7, F52B10.3, F53C11.5, F53C3.4, F54F12.2, F54F2.9, F55B11.4, F55C12.4, F56C4.4, F56F10.2, F58A3.4, F58E2.5,
F59F5.5, far-1, far-2, fbxa-10, fbxa-137, fbxa-38, fem-1, fhod-1, fip-2, fipr-4, fmi-1, frpr-13, frpr-3, gcy-34, gen-1, ggtb-1, glb-13, gly-12, gmeb-2, gnrr-1, gnrr-3, got-1.2, gpa-2, gpa-7, gpc-2,
gpd-4, grl-27, gtf-2H3, haf-1, hil-7, his-37, his-41, hsf-1, ilkp-1, irld-23, jkk-1, K01A12.2, K02D3.2, K05B2.2, K05C4.10, K08E7.6, K09F6.9, K10G6.9, K12H6.9, kin-29, lec-3, lgc-38, lgc-40, lgc-57, lin-46,
lin-5, lron-13, lsy-22, lys-4, M01H9.4, magu-3, marc-5, mbf-1, mboa-7, mct-4, mdl-1, mec-10, mec-12, mec-15, mec-17, mec-2, mec-3, mec-4, mec-9, met-2, mex-3, mif-4, mig-13, mina-1, mnm-2,
mpst-1, mpz-5, mrps-14, msa-1, myo-2, nac-3, ncs-2, nhr-167, nhr-175, nhr-188, nhr-280, nhr-286, nhr-61, nlp-81, nmur-1, nonu-1, nssp-24, nssp-3, nssp-41, nssp-76, oac-8, oga-1, oig-5, otub-1, pag-3,
pct-1, pdfr-1, pdha-1, pfn-1, plst-1, pop-1, ptps-1, pup-2, pxl-1, pxn-1, R01H10.4, R02D5.1, rab-19, rab-6.1, rev-1, rhgf-2, ric-4, rig-3, rpn-8, sad-1, sbt-1, spas-1, spig-10, spig-15, spp-14,
srg-4, srh-246, srv-4, ssq-2, swt-7, syd-1, T04C12.9, T10C6.7, T14B4.8, T16G12.1, T19C4.5, T23F2.4, T28D9.1, tbc-18, tbc-7, tbca-1, tiam-1, tsp-20, ttr-3, txdc-9, uggt-2, ugt-21, ugt-50, unc-1, unc-115,
unc-16, unc-24, unc-34, unc-76, W01D2.3, W06F12.3, W07G4.5, W08F4.3, wrk-1, Y105C5A.1, Y105C5B.20, Y106G6G.1, Y106G6G.2, Y106G6G.4, Y10G11A.1, Y27F2A.6, Y39E4B.6, Y44A6C.2, Y44E3A.1, Y47A7.2, Y49E10.16, Y54G2A.12, Y54G2A.26, Y55B1BR.6, Y62H9A.14,
Y6B3B.7, Y72A10A.1, Y73F8A.5, zag-1, ZC443.3, ZC449.8, zipt-17, ZK1307.9, ZK287.4, ZK666.14, ZK666.8, ZK686.5

Structure: ALNR
Neuron associated with ALM
Identifier: WBbt:0003937
Parent terms: is a lumbar right ganglion neuron; is a ALN
